Organism: Gallus gallus
Source: miEAA, miRBase Seed family mature

microRNAs (1):
- gga-miR-6565-3p

microRNA set: CUGUGCU
